Set: BIOCARTA_AHSP_PATHWAY
Species: Homo sapiens
Database: MSigDB 2026.2.Hs, BioCarta pathways
Description: Hemoglobin's Chaperone. The function of hemoglobin in oxygen transport by red blood cells requires precise assembly of a tetramer of two beta-subunits and two alpha-units. If too many beta-subunits are present, then all tetramers of beta-subunits are formed that bind oxygen but do not release it when needed. When alpha-subunits are in excess they form precipitates with oxidized heme that damage red blood cells. Red blood cells require a precise coregulation of alpha and beta subunit expression to maintain the proper ratio of the subunits and normal red blood cell function. Generally red blood cells express slightly more alpha than beta-subunits to avoid forming unproductive beta-tetramers (HbH). The slight excess of alpha units are blocked from precipitation by a molecular chaperone, AHSP, alpha-hemoglobin stabilizing protein. Expression of the AHSP gene is coordinately activated with the globin genes and heme biosynthesis genes by the GATA-1 gene involved in erythrocyte differentiation. AHSP blocks precipitation of alpha-units, and promotes the formation of normal productive alpha-beta tetramers (HbA). People with mutation or deletion of the beta-subunit gene have Beta-thalassemias resulting from an over-abundance of alpha subunits and their precipitation. The severity of the phenotype may depend on the AHSP genotype of these individuals and elevating AHSP levels through gene therapy may provide a treatment strategy for beta-thalassemia.

Members (13):
ALAD HMBS HBA1 CPOX AHSP GATA1 HBB ALAS2 ALAS1 HBA2 UROS FECH UROD
